regulation of fertilization (GO:0080154)
Caenorhabditis elegans, WormEnrichr library GO Biological Process GeneRIF Predicted zscore

Set type: genes predicted for the term from their co-expression with genes already linked to it

Genes (200):
F55A12.5, dna-2, abi-1, H04D03.2, ent-5, memi-3, mip-1, D1044.6, zif-1, hxk-1, tbx-36, ced-3, ima-1, plk-3, npp-14, zyg-11, ubxn-6, gldi-5, srdf-3, W06B4.1, puf-5, B0238.9, Y41D4B.4, sel-5, T13F2.6,
Y43E12A.3, rskn-1, sumv-1, inpp-4B, F23D12.2, C27C12.3, cpg-2, par-3, wee-1.3, marc-3, tbc-2, rml-1, gyg-2, F31F6.1, wago-4, elli-1, K11H3.4, Y59A8B.21, rmh-1, C01F1.6, cpg-1, rpt-1, orc-1, puf-7, eif-2A,
mex-5, mask-1, cul-3, K09E3.7, cey-2, uba-1, npp-9, skr-17, trcs-2, dgtr-1, samp-1, egg-1, deps-1, F56C9.6, puf-3, hop-1, oops-1, lotr-1, rcor-1, unc-71, daz-1, gld-1, C27D9.1, lin-36, maco-1,
zwl-1, pos-1, Y57A10A.31, T11G6.5, tbc-20, cgh-1, C16C8.12, dab-1, car-1, R05H10.3, parp-1, rnp-8, F31F6.2, B0432.8, C04B4.2, rad-54.L, rict-1, oma-2, acs-13, memi-2, ZK688.5, pod-1, mex-1, cdc-48.1, gln-5,
efa-6, gfat-1, dagl-2, picc-1, F19B10.5, gla-3, memi-1, spn-4, F33E11.2, nemp-1, aka-1, zipt-7.1, egg-6, gras-1, npp-7, xpf-1, Y65A5A.2, cpar-1, M01B12.4, F45F2.10, meg-1, T19B4.5, apx-1, cbd-1, mina-1,
ufd-3, Y56A3A.16, sqv-7, gld-4, sqv-5, pup-2, ntl-2.2, plk-2, mip-2, egg-2, mrp-4, mrp-7, sun-1, ubxn-3, mex-6, snpc-1.2, lat-1, puf-11, cdc-25.1, xnd-1, pgap-1, wdr-5.3, usip-1, cpb-3, R07B7.2,
ect-2, cey-3, glp-1, ptr-2, ZK616.5, R04D3.3, rpn-1, R119.1, rme-2, puf-6, F41H10.3, trcs-1, ztf-20, ima-2, M106.2, maph-1.2, rga-3, C50B6.3, ptc-1, Y73B3A.1, W05F2.3, K12D12.5, atx-3, larp-5, era-1,
hpo-40, slfl-5, F55A11.7, kin-4, T22D1.5, egg-3, C50E3.5, nos-1, gld-3, mre-11, bath-40, T24D1.3, cyb-2.2, cpb-1, gex-5, daf-18, wago-1, puf-10, gls-1, hrde-1, C06A1.4, meg-2, cyld-1, num-1, cyb-2.1
